# TRAF4 (TRAF4)

Organism: Homo sapiens
Source: Harmonizome dataset NURSA Protein Complexes
Set type: protein complex
Association: protein-protein complex associations by identification of protein in complex recovered using IP-MS
Measurement: protein complex by immuno-precipitation followed by mass spectrometry

Genes (82):
- GTF3C4 (general transcription factor IIIC subunit 4)
- ILKAP (ILK associated serine/threonine phosphatase)
- CNOT1 (CCR4-NOT transcription complex subunit 1)
- C4B (complement C4B (Chido/Rodgers blood group))
- DSP (desmoplakin)
- SPTBN2 (spectrin beta, non-erythrocytic 2)
- TRIM21 (tripartite motif containing 21)
- CNOT12 (CCR4-NOT transcription complex subunit 12)
- PLEC (plectin)
- TUBA3E (tubulin alpha 3e)
- RAB11A (RAB11A, member RAS oncogene family)
- TTN (titin)
- HSPA5 (heat shock protein family A (Hsp70) member 5)
- XPO4 (exportin 4)
- NUMA1 (nuclear mitotic apparatus protein 1)
- PPP6R2 (protein phosphatase 6 regulatory subunit 2)
- FLNA (filamin A)
- SPACA7 (sperm acrosome associated 7)
- RUVBL1 (RuvB like AAA ATPase 1)
- ACTG1 (actin gamma 1)
- CNNM3 (cyclin and CBS domain divalent metal cation transport mediator 3)
- FHL2 (four and a half LIM domains 2)
- NBEAL2 (neurobeachin like 2)
- WDR49 (WD repeat domain 49)
- ZNF839 (zinc finger protein 839)
- MDC1 (mediator of DNA damage checkpoint 1)
- HSPA1B (heat shock protein family A (Hsp70) member 1B)
- USP25 (ubiquitin specific peptidase 25)
- URB1 (URB1 ribosome biogenesis factor)
- METTL21A (methyltransferase 21A, HSPA lysine)
- ERICH3 (glutamate rich 3)
- HSPA9 (heat shock protein family A (Hsp70) member 9)
- TUBGCP3 (tubulin gamma complex component 3)
- SF3B1 (splicing factor 3b subunit 1)
- DDB1 (damage specific DNA binding protein 1)
- RNLS (renalase, FAD dependent amine oxidase)
- FCSK (fucose kinase)
- MYH9 (myosin heavy chain 9)
- HDAC1 (histone deacetylase 1)
- HSPA6 (heat shock protein family A (Hsp70) member 6)
- SPTAN1 (spectrin alpha, non-erythrocytic 1)
- FASN (fatty acid synthase)
- TUBB2A (tubulin beta 2A class IIa)
- LMNA (lamin A/C)
- INO80 (INO80 complex ATPase subunit)
- GAPVD1 (GTPase activating protein and VPS9 domains 1)
- PKD1L1 (polycystin 1 like 1, transient receptor potential channel interacting)
- TUBB (tubulin beta class I)
- C2CD3 (C2 domain containing 3 centriole elongation regulator)
- MORC3 (MORC family CW-type zinc finger 3)
- FLG2 (filaggrin 2)
- HSPA2 (heat shock protein family A (Hsp70) member 2)
- TOP2A (DNA topoisomerase II alpha)
- CDHR5 (cadherin related family member 5)
- TCOF1 (treacle ribosome biogenesis factor 1)
- ALG9 (ALG9 alpha-1,2-mannosyltransferase)
- MMRN1 (multimerin 1)
- CPSF6 (cleavage and polyadenylation specific factor 6)
- GUCY2D (guanylate cyclase 2D, retinal)
- DCD (dermcidin)
- TFRC (transferrin receptor)
- MYH14 (myosin heavy chain 14)
- GSTM5 (glutathione S-transferase mu 5)
- GPR21 (G protein-coupled receptor 21)
- DDX5 (DEAD-box helicase 5)
- TOP2B (DNA topoisomerase II beta)
- DOT1L (DOT1 like histone lysine methyltransferase)
- ZMYM5 (zinc finger MYM-type containing 5)
- PBRM1 (polybromo 1)
- ALX1 (ALX homeobox 1)
- PCGF5 (polycomb group ring finger 5)
- BAG6 (BAG cochaperone 6)
- ERCC6 (ERCC excision repair 6, chromatin remodeling factor)
- CLTC (clathrin heavy chain)
- HSPA1L (heat shock protein family A (Hsp70) member 1 like)
- HNRNPU (heterogeneous nuclear ribonucleoprotein U)
- ESCO1 (establishment of sister chromatid cohesion N-acetyltransferase 1)
- SPTBN1 (spectrin beta, non-erythrocytic 1)
- HSPA8 (heat shock protein family A (Hsp70) member 8)
- KMT2C (lysine methyltransferase 2C)
- TDRD12 (tudor domain containing 12)
- NEK4 (NIMA related kinase 4)
